Organism: Homo sapiens
Source: miEAA, GO Annotations indirect mature

microRNAs (179):
hsa-miR-103a-3p, hsa-miR-106a-5p, hsa-miR-106b-5p, hsa-miR-1229-3p, hsa-miR-1236-3p, hsa-miR-124-3p, hsa-miR-1249-5p, hsa-miR-1270, hsa-miR-1277-5p, hsa-miR-1293, hsa-miR-1304-3p, hsa-miR-1468-3p, hsa-miR-149-3p, hsa-miR-16-5p, hsa-miR-17-5p, hsa-miR-182-5p, hsa-miR-185-5p, hsa-miR-196b-5p, hsa-miR-19a-3p, hsa-miR-19b-3p, hsa-miR-203a-3p, hsa-miR-20a-5p, hsa-miR-20b-5p, hsa-miR-21-5p, hsa-miR-211-3p,
hsa-miR-218-5p, hsa-miR-22-3p, hsa-miR-2277-3p, hsa-miR-23b-3p, hsa-miR-24-3p, hsa-miR-26b-5p, hsa-miR-29b-3p, hsa-miR-302a-3p, hsa-miR-302b-3p, hsa-miR-302c-3p, hsa-miR-302d-3p, hsa-miR-302e, hsa-miR-3120-3p, hsa-miR-3125, hsa-miR-3126-5p, hsa-miR-3127-5p, hsa-miR-3154, hsa-miR-3159, hsa-miR-3163, hsa-miR-3183, hsa-miR-3185, hsa-miR-320a-3p, hsa-miR-331-3p, hsa-miR-335-5p, hsa-miR-3606-3p,
hsa-miR-3622a-3p, hsa-miR-3622b-3p, hsa-miR-363-5p, hsa-miR-365a-3p, hsa-miR-3660, hsa-miR-3665, hsa-miR-3692-3p, hsa-miR-370-3p, hsa-miR-372-3p, hsa-miR-373-3p, hsa-miR-3916, hsa-miR-4270, hsa-miR-4287, hsa-miR-4441, hsa-miR-4483, hsa-miR-4514, hsa-miR-4526, hsa-miR-4539, hsa-miR-4641, hsa-miR-4643, hsa-miR-4666b, hsa-miR-4683, hsa-miR-4685-3p, hsa-miR-4690-5p, hsa-miR-4692,
hsa-miR-4723-3p, hsa-miR-4724-5p, hsa-miR-4734, hsa-miR-4736, hsa-miR-4747-5p, hsa-miR-4753-3p, hsa-miR-4779, hsa-miR-4780, hsa-miR-4781-3p, hsa-miR-4789-3p, hsa-miR-483-3p, hsa-miR-5011-3p, hsa-miR-506-5p, hsa-miR-5089-3p, hsa-miR-513a-3p, hsa-miR-513c-3p, hsa-miR-5196-5p, hsa-miR-519d-3p, hsa-miR-520a-3p, hsa-miR-520b-3p, hsa-miR-520c-3p, hsa-miR-520d-3p, hsa-miR-520e-3p, hsa-miR-520f-3p, hsa-miR-526b-3p,
hsa-miR-541-3p, hsa-miR-548a-5p, hsa-miR-548ab, hsa-miR-548ad-5p, hsa-miR-548ae-5p, hsa-miR-548aj-5p, hsa-miR-548ak, hsa-miR-548am-5p, hsa-miR-548ap-5p, hsa-miR-548aq-5p, hsa-miR-548ar-5p, hsa-miR-548as-5p, hsa-miR-548au-5p, hsa-miR-548aw, hsa-miR-548ay-5p, hsa-miR-548az-5p, hsa-miR-548b-5p, hsa-miR-548bb-5p, hsa-miR-548c-5p, hsa-miR-548d-5p, hsa-miR-548f-5p, hsa-miR-548g-5p, hsa-miR-548h-5p, hsa-miR-548i, hsa-miR-548j-5p,
hsa-miR-548n, hsa-miR-548o-5p, hsa-miR-548t-5p, hsa-miR-548w, hsa-miR-548x-5p, hsa-miR-548y, hsa-miR-559, hsa-miR-587, hsa-miR-6134, hsa-miR-615-3p, hsa-miR-620, hsa-miR-623, hsa-miR-636, hsa-miR-6515-3p, hsa-miR-653-5p, hsa-miR-654-5p, hsa-miR-6731-5p, hsa-miR-6745, hsa-miR-6746-5p, hsa-miR-6748-5p, hsa-miR-6754-5p, hsa-miR-6756-5p, hsa-miR-6757-5p, hsa-miR-6766-5p, hsa-miR-6769a-5p,
hsa-miR-6769b-3p, hsa-miR-6769b-5p, hsa-miR-6780b-3p, hsa-miR-6797-5p, hsa-miR-6808-5p, hsa-miR-6809-3p, hsa-miR-6841-3p, hsa-miR-6859-5p, hsa-miR-6869-5p, hsa-miR-6875-5p, hsa-miR-6880-5p, hsa-miR-6882-3p, hsa-miR-6885-3p, hsa-miR-6893-3p, hsa-miR-6893-5p, hsa-miR-7-5p, hsa-miR-7111-3p, hsa-miR-7158-3p, hsa-miR-744-5p, hsa-miR-7515, hsa-miR-8085, hsa-miR-8485, hsa-miR-874-3p, hsa-miR-877-5p, hsa-miR-889-3p,
hsa-miR-93-5p, hsa-miR-940, hsa-miR-9500, hsa-miR-96-5p

microRNA set: renal water homeostasis (GO:0003091)
